GO term: cardioblast anterior-lateral migration
Species: Sus scrofa
Database: Gene Ontology annotations
Description: The orderly movement of a cardioblast toward the head and laterally to form the heart field. A cardioblast is a cardiac precursor cell. It is a cell that has been committed to a cardiac fate, but will undergo more cell division rather than terminally differentiating.
Identifier: GO:0003259
Parent terms: is a cardioblast migration
Aspect: biological process
Evidence codes: IEA electronic annotation

Genes annotated directly (1):
- MESP1 (mesoderm posterior bHLH transcription factor 1): involved in, IEA
